Disease: primary ciliary dyskinesia 23
Species: Homo sapiens
Database: GenCC gene-disease validity submissions
Identifier: MONDO:0014193

Genes (1):
- ODAD2 (outer dynein arm docking complex subunit 2): definitive (autosomal recessive, ClinGen) PMID:23715323 PMID:23849778; strong (autosomal recessive, Labcorp Genetics (formerly Invitae)) PMID:23849778; definitive (autosomal recessive, G2P) PMID:23849778; strong (autosomal recessive, PanelApp Australia) PMID:23849778 PMID:31765523
